abnormal hair cuticle
Rattus norvegicus, Rat Genome Database, Mammalian Phenotype annotations

anomalies in the thin, smooth and glossy outer protective cell layer of hair shaft

Identifier: MP:0003810
Parent terms: is a abnormal hair shaft morphology

Genes whose perturbation gives this phenotype (1):
- Krt71 (keratin 71): PMID:20179389
